# mmu-miR-182-5p

Organism: Mus musculus
Source: Enrichr library miRTarBase 2017
Set type: experimentally supported targets of a microRNA
Resource: http://mirtarbase.mbc.nctu.edu.tw/

Genes (19):
Bicd1, Ctbp2, Gabra1, Ikzf1, Foxq1, Jkamp, Tbx1, Phc3, Fndc3b, Foxo3, Clic5, Chst1, Adcy6, Zfp287, Slc14a2, Akt1, Fbxw7, Tlr4, Myod1
